Squalene Synthase Deficiency
Homo sapiens, Rat Genome Database disease ontology annotations

An autosomal recessive disorder characterized by profound developmental delay, brain abnormalities, 2/3 syndactyly of the toes, and facial dysmorphisms, as well as low total and LDL-cholesterol and abnormal urine organic acids.

Identifier: DOID:9007732
Synonyms: FDFT1-RELATED CONDITION; NEURODEVELOPMENTAL DISORDER WITH LOW CHOLESTEROL AND ABNORMAL URINE ORGANIC ACIDS; SQSD
Parent terms: is a inherited metabolic disorder; is a Multiple Abnormalities
Evidence codes: IAGP association of genotype and phenotype

Genes annotated directly (1):
- FDFT1 (farnesyl-diphosphate farnesyltransferase 1): IAGP from ClinVar; IAGP from OMIM; IAGP from ClinVar PMID:25741868
